amelogenesis imperfecta hypomaturation type 2A4
Mus musculus, Alliance of Genome Resources disease annotations

An amelogenesis imperfecta caused by homozygous mutation in the C4ORF26 gene on chromosome 4q21.

Identifier: DOID:0110062
Synonyms: AI2A4; amelogenesis imperfecta, hypomaturation type IIA4; amelogenesis imperfecta type IIA4
Parent terms: is a autosomal recessive disease; is a Amelogenesis Imperfecta Hypomaturation Type
Evidence codes: IEA electronic annotation

Associated genes (1):
- Odaph (odontogenesis associated phosphoprotein): implicated via orthology, IEA based on ODAPH (Hsa)
